Organism: Homo sapiens
Source: Enrichr library Virus-Host PPI P-HIPSTer 2020
Set type: human proteins that interact, or are predicted to interact, with a virus or viral protein
Resource: http://phipster.org/

Genes (38):
- AHCY (adenosylhomocysteinase)
- AP2A1 (adaptor related protein complex 2 subunit alpha 1)
- ARRB2 (arrestin beta 2)
- ATM (ATM serine/threonine kinase)
- BRCA1 (BRCA1 DNA repair associated)
- CHD1 (chromodomain helicase DNA binding protein 1)
- CHD4 (chromodomain helicase DNA binding protein 4)
- CTNNB1 (catenin beta 1)
- DDX17 (DEAD-box helicase 17)
- DDX21 (DExD-box helicase 21)
- DDX27 (DEAD-box helicase 27)
- DDX31 (DEAD-box helicase 31)
- DDX3X (DEAD-box helicase 3 X-linked)
- DDX5 (DEAD-box helicase 5)
- DHX32 (DEAH-box helicase 32 (putative))
- DHX40 (DEAH-box helicase 40)
- DHX9 (DExH-box helicase 9)
- EIF4A3 (eukaryotic translation initiation factor 4A3)
- ERCC3 (ERCC excision repair 3, TFIIH core complex helicase subunit)
- GRB2 (growth factor receptor bound protein 2)
- HFM1 (helicase for meiosis 1)
- MAGOH (mago homolog, exon junction complex subunit)
- PAICS (phosphoribosylaminoimidazole carboxylase and phosphoribosylaminoimidazolesuccinocarboxamide synthase)
- SFN (stratifin)
- SMARCA4 (SWI/SNF related BAF chromatin remodeling complex subunit ATPase 4)
- SMARCA5 (SNF2 related chromatin remodeling ATPase 5)
- SRC (SRC proto-oncogene, non-receptor tyrosine kinase)
- STAT1 (signal transducer and activator of transcription 1)
- STAT3 (signal transducer and activator of transcription 3)
- TK1 (thymidine kinase 1)
- VCP (valosin containing protein)
- WRN (WRN RecQ like helicase)
- YWHAB (tyrosine 3-monooxygenase/tryptophan 5-monooxygenase activation protein beta)
- YWHAE (tyrosine 3-monooxygenase/tryptophan 5-monooxygenase activation protein epsilon)
- YWHAG (tyrosine 3-monooxygenase/tryptophan 5-monooxygenase activation protein gamma)
- YWHAH (tyrosine 3-monooxygenase/tryptophan 5-monooxygenase activation protein eta)
- YWHAQ (tyrosine 3-monooxygenase/tryptophan 5-monooxygenase activation protein theta)
- YWHAZ (tyrosine 3-monooxygenase/tryptophan 5-monooxygenase activation protein zeta)

Gene list: Yaba-like disease virus 88L protein (gene: 88L)
